# peroxisomal matrix

Organism: Homo sapiens
Source: Harmonizome dataset GO Cellular Component Annotations 2025
Set type: cellular component
Association: gene-cellular component associations from curated gene annotations
Measurement: association by literature curation

The volume contained within the membranes of a peroxisome; in many cells the matrix contains a crystalloid core largely composed of urate oxidase. (Gene Ontology, GO_0005782)

Genes (51):
- PAOX (polyamine oxidase)
- PHYH (phytanoyl-CoA 2-hydroxylase)
- POMC (proopiomelanocortin)
- FABP1 (fatty acid binding protein 1)
- ACOT2 (acyl-CoA thioesterase 2)
- IDE (insulin degrading enzyme)
- ABCD3 (ATP binding cassette subfamily D member 3)
- GNPAT (glyceronephosphate O-acyltransferase)
- NUDT12 (nudix hydrolase 12)
- DDO (D-aspartate oxidase)
- GSTK1 (glutathione S-transferase kappa 1)
- GRHPR (glyoxylate and hydroxypyruvate reductase)
- LONP2 (lon peptidase 2, peroxisomal)
- ACAA1 (acetyl-CoA acyltransferase 1)
- EHHADH (enoyl-CoA hydratase and 3-hydroxyacyl CoA dehydrogenase)
- HAO2 (hydroxyacid oxidase 2)
- ACOX1 (acyl-CoA oxidase 1)
- TYSND1 (trypsin like peroxisomal matrix peptidase 1)
- HSD17B4 (hydroxysteroid 17-beta dehydrogenase 4)
- CRYM (crystallin mu)
- DAO (D-amino acid oxidase)
- ECI2 (enoyl-CoA delta isomerase 2)
- PEX7 (peroxisomal biogenesis factor 7)
- AMACR (alpha-methylacyl-CoA racemase)
- AGXT (alanine--glyoxylate aminotransferase)
- ACOXL (acyl-CoA oxidase like)
- SYCP2 (synaptonemal complex protein 2)
- AGPS (alkylglycerone phosphate synthase)
- ACOX2 (acyl-CoA oxidase 2)
- NUDT7 (nudix hydrolase 7)
- ACOX3 (acyl-CoA oxidase 3, pristanoyl)
- CRAT (carnitine O-acetyltransferase)
- IDH1 (isocitrate dehydrogenase (NADP(+)) 1)
- NANOS2 (nanos C2HC-type zinc finger 2)
- CROT (carnitine O-octanoyltransferase)
- PEX5 (peroxisomal biogenesis factor 5)
- PIPOX (pipecolic acid and sarcosine oxidase)
- HMGCL (3-hydroxy-3-methylglutaryl-CoA lyase)
- KRTAP11-1 (keratin associated protein 11-1)
- EPHX2 (epoxide hydrolase 2)
- ACOT4 (acyl-CoA thioesterase 4)
- PRDX5 (peroxiredoxin 5)
- ECH1 (enoyl-CoA hydratase 1)
- DHRS4 (dehydrogenase/reductase 4)
- ATM (ATM serine/threonine kinase)
- BAAT (bile acid-CoA:amino acid N-acyltransferase)
- HAO1 (hydroxyacid oxidase 1)
- GLYAT (glycine-N-acyltransferase)
- ACOT8 (acyl-CoA thioesterase 8)
- NUDT19 (nudix hydrolase 19)
- MLYCD (malonyl-CoA decarboxylase)

Link: http://amigo.geneontology.org/amigo/term/GO:0005782
